Organism: Mus musculus
Source: SMPDB, Enrichment Map gene sets
Note: members projected from human orthologs

Genes (40):
Akt1, Btk, Csf2, Fcer1a, Fcer1g, Fyn, Gab2, Grb2, Hras, Il13, Il4, Il5, Inpp5d, Kras, Lat, Lcp2, Lyn, Map2k1, Map2k2, Map2k3, Map2k4, Map2k6, Map2k7, Mapk1, Mapk14,
Mapk8, Ms4a2, Nras, Pdk1, Pik3ca, Pik3r1, Pla2g4a, Plcg1, Prkca, Rac1, Raf1, Sos1, Syk, Tnf, Vav3

Pathway: Fc Epsilon Receptor I Signaling in Mast Cells
Identifier: SMP0000358
